# SPDYE1

Organism: Homo sapiens
Source: miEAA, miRTarBase mature

microRNAs (10):
hsa-miR-4273, hsa-miR-570-3p, hsa-miR-603, hsa-miR-4635, hsa-miR-2117, hsa-miR-4753-3p, hsa-miR-7156-5p, hsa-miR-6739-3p, hsa-miR-6809-3p, hsa-miR-4677-5p
